Set: beta-glucosidase activity (GO:0008422)
Species: Saccharomyces cerevisiae
Database: YeastEnrichr library GO Molecular Function 2018
Set type: genes annotated to a Gene Ontology molecular function

Genes (11):
EXG2 EGH1 MRX18 SCW4 EXG1 DSE4 SCW11 SPR1 SCW10 ACF2 BGL2
